ANAPC16 (Homo sapiens): relations recorded in MSigDB transcription factor motif sets

ANAPC16 has its expression controlled by NRF1; ZEB1.